Organism: Mus musculus
Source: TFLink, small- and large-scale evidence (part 3 of 3)

Targets, continued:
Rnaset2b, Fbxo7, Pi4k2a, Rhpn1, Anapc13, Ap5b1, Klhdc3, Trip13, Hint1, Slc25a42, Efemp2, Cfap300, Hydin, Trappc3l, Tm2d2, Fndc3a, Jak3, Rxylt1, Aak1, 6820408C15Rik, Gtf2f1, Tm9sf3, Thada, Kansl2, Adam11,
Mkrn3, Slc16a9, Glt8d1, Zfp583, Bckdhb, Tbcc, Ptcd1, Gli2, Camsap1, Tmem253, Gm15128, Pask, Cyth3, Tssc4, Rai1, Rabif, Trmo, Ccdc74a, Cenpt, Coq4, Kirrel3, Klhl28, Plekhb2, Sidt2, Cebpz,
Rps14, Ubap2l, Fzd7, Kat6b, Ell, Dlc1, Nup54, Vapb, Cfap20, Taf12, Gmppb, Jmy, Cplx4, Tspan12, Zfp607b, Tmem198b, Bptf, Slc12a5, Sertad3, Sec61g, Dnase2a, Ippk, Pnpt1, Ech1, Gpt2,
Drg2, Taf1a, Zbtb45, Agxt, Commd2, Pex7, Sap30, Hmgcl, Rpf2, Arhgef7, Mff, Mtx2, Ccdc93, Pml, Sypl1, Vps37a, Invs, Bcl2, Dpm1, Ehd4, Commd8, Tirap, Irf2bp1, Gtf3c1, Ssh2,
Pitrm1, Rangap1, Mpz, Tefm, Asb8, Cep95, Higd1a, Tom1l2, Zfp825, Tcta, Chmp2a, Nfix, Oasl2, Ptk2, Rwdd4a, Got1, Szrd1, Adgrb2, Smim12, Sack1d, Plekhf1, Gm20449, Lrfn3, Spats2, Uba3,
Mettl23, Ppp2r5a, Tmem87b, Agfg2, Rhot2, Chchd1, Mrpl1, Cep57, Vps35l, 1500011B03Rik, Plekhg2, Fbxl18, Cnot6, Zfp420, Saal1, Tmigd1, Zfp935, Bicdl1, Ccnd3, Eci1, Dhx33, Adck5, Znhit6, Nol9, Thg1l,
1700069L16Rik, Tmem53, Zbtb5, Nsmce3, Med1, Eea1, Aspm, Sumo1, Fbxo46, Prrg4, Map1lc3a, Phb1, Dusp3, Fahd2a, Elmod2, Sptssa, Sugt1, Ift38, Snrpe, Dnajc24, Fbxo8, Mrfap1, Txnl4b, Nr2c2ap, Mrps9,
Zfp697, Eif2ak3, Slc25a4, Pgk1, Get3, Mon2, Grem2, Pgap3, Pafah2, Tsr1, Znfx1, Mkrn1, Raly, Xxylt1, Pced1a, Zfp300, Mrpl14, Cox6c, Uqcrq, Atl1, Gdi1, Zfp759, E130114P18Rik, Galk2, Sh3tc1,
Tmem107, Ralgapa1, Cisd1, Map9, Opa3, Fam234a, Pard6b, Tgds, Usp36, Elp6, Poldip2, Dnajb11, Bmyc, 9530068E07Rik, Brms1, Cox5b, Tmem109, Riok3, Rell1, Prkar1a, Rmi2, Ddx46, Sppl2a, Scand1, Uqcc1,
Pcbp3, Ppp1ca, Tmem217, Rpl29, Vpreb1a, Jtb, H2-T10, Slc26a6, Gm28051, Cnpy4, Cbln3, Gm6658, Trappc2b, Naa16, Atp6v0a2, B9d2, Dpp9, Ggh, Mcts2, Trmt1l, Denr, Stx17, Comtd1, Zfp768, G6pc3,
Slc44a1, Zbtb2, Mob1a, Spsb1, Ttf1, Setbp1, Ttc9c, Nod1, C2cd2, Ctsk, Plekho2, Oxa1l, Saysd1, BC024978, Sbf1, Rbm25, St7l, Sox12, Tnks, Xrcc4, Tnip2, Tacc3, 3110001I22Rik, Tlcd1, AU040320,
Abi3bp, Fam219b, Asl, Meis3, Ing4, Ccdc181, Memo1, Plgrkt, Gm42688, Nr2c1, Polr1b, Rad21, Asb13, Gpr153, Lrrc28, Zfp703, Larp4, Pcbp1, Hpdl, Cpap, Smn1, Slc30a6, Ercc2, Cd274, Pfdn2,
Npff, Dnase1l1, Zfp646, Cdca5, Abhd17c, Igsf9, Pnkd, Tmed5, Zcchc2, Utp4, Prss48, Man1a2, Ttc38, Gemin6, Iqgap3, Ctsd, Gm9996, Ccnt2, Dazap2, Igf1r, Chd8, Tbc1d2b, Mbtd1, Parp6, Isoc2b,
Akap1, Uhrf1, Bok, Puf60, Yap1, Brms1l, Pla2g6, Usp5, Stat6, Gramd2b, Hadhb, Josd1, Baz1a, Gtpbp10, Nek3, Pcbp4, Isg20l2, Urb2, Tcf25, Umps, Nr1d1, Alg6, Acvr2b, Cdk5r1, Gm3625,
Eeig2, Nipa2, Spice1, Pip5k1a, Rngtt, Poglut2, 2210016L21Rik, Gm19426, Pwp2, Taco1, Bcl2l12, Armc8, Cnih4, Zfp90, Eif1, Ramac, Ube3a, Zfp644, Trim32, Fanci, Macrod1, Anks6, Tmem140, Rerg, Zfp326,
Mad1l1, Tmco1, Cln6, Kdm3a, Frg1, Suclg1, Lamtor2, Gtpbp2, Dapp1, Med20, Tesk1, Crybg2, Cep192, Luzp1, Il6, Rab23, Med8, Ctla2b, Mthfr, Limk1, Polr3d, Ctsf, Gramd4, Tecpr1, Ubxn11,
Ier5l, Scfd2, Eaf2, Troap, Azin1, Elp5, Dctn5, Rufy1, Zfp61, Cstf2, Slc9b1, Ppp1r7, Marchf5, Kdg4, Robo3, Siah1b, Nphp3, Cox15, Ankrd50, Cdin1, Tmem101, Ndufaf8, Foxc1, Ltn1, Nfkbil1,
Slc7a6os, Ccdc59, Tceanc, Brf1, Polr3f, Chd2, Ugcg, Zfp119a, Lnpk, Hgf, Ddi2, Usp27x, Rad17, Scaf8, Zbtb4, Magohb, Map2, Glis3, Rps19bp1, Nxt2, Zfp112, Rnf167, Cstf3, Dnajb5, Spata17,
Flot2, D3Ertd751e, Krabd3, Commd3, Oga, Pigc, Gsap, Pnpla8, Mau2, Osbpl3, Sgpp1, Crtc3, Hmmr, Ctsz, Smg8, Sdhaf4, Sack1h, Gm20604, Sgsm3, Ccnf, Ric8a, Wdfy2, Mllt11, Ipo11, Parp12,
Pycr1, Xylt2, Sarm1, Foxn2, Apon, Zfp280b, Helb, Gtpbp3, Akr1b10, Bnip1, Rfwd3, Snrpd2, Fam171a1, St6gal1, Slc25a51, Lamp1, Lrrfip2, Ubxn7, Fam178b, Zfp512, Klhl20, Zkscan17, Tmed10, Tceal8, Cox7b,
Slc25a25, Ttc7b, Clta, Tbc1d8, Rasal2, Rab4a, Trim30a, Atraid, Mtbp, Cavin2, Ube2l3, Mrpl16, Tmem191, Upf2, Golm1, Gjc2, Cox5b-ps, Fbxo17, Efhc1, Cnot10, Rnf128, A130057D12Rik, Zfp706, Ogfod1, Cdc37,
Ap3b1, Sec31a, Mtmr1, Capn15, Mrps34, Nipal1, Peli3, Hectd4, Trappc11, Cnot6l, Vcpkmt, Ankhd1, Lrp11, Nupr2, Runx1t1, Fam114a2, Ttc24, Edrf1, Ap4m1, Ctdsp1, Zfp677, 2510039O18Rik, Pop1, Clcn3, Taf4,
Marchf7, Tcea2, Bltp1, Miga1, Resf1, Dyrk3, Zfp119b, Bambi, Psmb9, Gm42791, Ppfia1, Cachd1, Bmi1, Lcor, Dpep1, Hmgn2, Cpeb2, Tln1, Gaa, Pld3, Akap11, Skil, Dap, Tnip1, Arf4,
Ccdc124, Ticam1, Usp30, Rhebl1, Trim46, Rps11, Tmem106b, Chpf, Prkd3, Stac3, Med17, Hypk, Fbxo45, Calm3, Jmjd4, Mitf, Ndufaf5, Fra10ac1, Rtn4ip1, Tbca, Ebpl, Ubac1, Phip, Fam3a, C8g,
Zmynd12, Spop, Dnajc19, Zfp1, Renbp, Mgrn1, Hspbap1, Ndufa3, Carf, Cnot7, Nol6, Erlec1, Znrf3, Harbi1, Derpc, Kcmf1, Tbck, Rhbdf2, AW146154, P2ry2, Neu3, Cdc25b, Dtna, Psmb4, Zbtb48,
Ufd1, Ncapg2, E2f7, Dpf1, Smim13, Tmem248, Fimp1, Coro1a, Mrpl28, Snx18, Zc3h12c, Idua, Tmem154, Psmd13, Rnasek, Prpf18, Zfp839, Morc2a, Bphl, Ikzf5, Cdiptos, Rnf6, Pcif1, Zfp763, Fam204a,
Polr1c, Mast4, Gmnn, Myo18a, Polr1g, Epb41l1, Cfap221, Gin1, Dclre1a, Psmd1, Hycc2, Zfp408, Eif1a, Ctdspl, Cbr4, Ndufb7, Zmym1, Safb2, Odad1, Eny2, Bsg, Prmt5, Kat5, Adam17, Zfp628,
Tmco6, Dazap1, Sh2b3, Ccdc13, Atpsckmt, Ormdl1, Mpv17, Mrps10, Calcrl, Tnrc6b, Tmem18, Foxf2, Il1r1, Nfu1, Rps15a, Ptges2, Wdr7, Aff4, Letm1, Pbld2, Sbk2, Wwox, Nudt16, Ston1, Ergic3,
Hcfc1, Actn4, Pmm2, Ttll1, Poc5, Sumf1, Hnrnpa0, Nfkb1, Tars1, Laptm4b, Fkbp4, Fpgt, Dnm1, Pcgf6, Gm20431, Zer1, Stpg1, Gab3, Apobec3, Heatr6, Atpaf1, Zgrf1, Slc38a12, Katnip, Ect2,
Cdk5rap3, Wtap, Psmf1, Kank3, Pik3r1, Mef2d, Grn, Ly6k, Atp6v0b, Cyb5d1, Rnf216, Men1, Aste1, Fchsd2, Ankra2, Pam16, Blm, Sec61a1, Pno1, Tstd2, Polr3h, Myo1d, Abraxas2, Haus8, Ift46,
Brat1, Nemp1, Paip2, Eef2kmt, Exosc4, Atg12, Med27, Fkbpl, Ppil6, Rbm12b2, Saxo2, Wdr43, Snrnp27, Gm20715, Has2, Gtf2ird1, Epc1, Ikzf2, Baz2a, Mrpl42, Isoc1, Acox3, Selenos, Sf3a2, Pagr1b,
Gnptab, Nfyb, R3hcc1l, Smarcb1, Rwdd2b, Dnm1l, Peak1, Parp2, Ticrr, Timm10b, Rexo4, Saraf, Wdr19, Arpc1a, Phf13, Pcolce, Mrps30, Daam1, Cfap46, Pofut4, Slc4a2, Kansl3, Ttc39a, Kmt2d, Amdhd2,
Relt, Haus3, Ddias, Fanca, Zfp422, Ak8, Mpdu1, Hoxd1, AU041133, Insig2, Cacna1b, Dele1, Map4k4, Igfbp6, Selenop, Il34, Pop5, Txlna, Map2k6, Leo1, Rnf185, Gng7, Ccdc191, Ptpn23, Rbpms,
Ncoa6, Wsb2, Stub1, Mtif3, Cacna1g, Tut4, Zfp81, Ccdc30, Nop16, Map3k8, Vipas39, Vamp5, Ankib1, Vps9d1, Zfp459, Rad54l, Rplp1, Chmp7, Hps4, Nphp4, Supt3, Prorp, Ssb, Hax1, Hexa,
Mcl1, Ubn2, Nol10, Fmo4, Igsf10, Atp6v0a1, Pigl, Sart3, Brsk1, Ebp, Tmem260, Rap1b, Mrpl30, Scnn1g, Rpl10, 2010315B03Rik, Ids, Gatd1, Hars1, Gulp1, Emc4, Nsmce4a, Csnk1g2, Aven, Dact3,
Ctr9, Pogz, Supt20, Nectin3, Kif1c, Eif4e2, Selenof, Cdadc1, Dnm2, Nrp1, Ube2h, Rubcn, Tob2, Asb6, Ly96, Mroh8, Gm10717, Slc35a2, Anapc4, Flad1, Fxr1, Nrg4, Trappc1, Slc60a2b, Nek11,
Cactin, Smg9, Ctnnbip1, Tprn, Pan2, Surf6, C2cd2l, Rpl38, Lonp1, Wwp2, Zbtb34, Rbis, Pla2g15, Tmem222, Bicd2, Atxn2l, Spag7, Smurf2, Cdk5, Rtn4r, Ndufb6, Tmem223, Grep1, Nudt19, Ssbp2,
Slc2a10, Jmjd1c, Atg14, Cep76, Ank, Smc6, Mrpl39, Cfap410, Esco2, Tcirg1, Mccc2, Cgas, Recql4, Rbm34, Zfp553, Sat2, Exd1, Spata2l, Msrb1, Srsf9, Cul1, Stambpl1, Lhx9, Hsd17b14, Atxn10,
Txndc9, Ptpn13, Mtpn, Ap2a1, Krtcap2, Ppp3cb, Tab1, Tial1, Nploc4, Fbh1, Amdhd1, Bloc1s5, Cul5, Aknad1, Als2, Itsn1, Tspyl1, Adrm1, Apc, Snx29, Atg2a, Psmc1, Abl1, Pdgfra, Lmnb2,
Zfp429, Ficd, Pstk, Socs3, Stk24, Wbp11, Nrn1l, Lage3, Zscan12, Usf2, Rassf7, Pex11a, Tti1, Gm27029, Zbtb22, Lsm6, Mbd4, Lsm8, Lrriq1, Ccdc92, Ccdc57, Siglec1, Srebf1, Cenpo, Mlkl,
Ric3, Triobp, Dtnb, Odad4, Blzf1, Emg1, Mta2, Ube4a, Caap1, Map4k5, Epg5, Cep44, Eif4h, Lrrc8d, Idi1, P2ry6, Ccdc17, Nfe2l2, Asb3, Dipk1b, Rabepk, Prc1, Zfp182, Pdcd5, Entpd7,
Slc37a2, Mia3, Ptgr2, Haus6, Nqo2, Hras, Spata24, Sf3b1, Ndrg1, Foxj2, Rnf111, Nkiras1, Tsn, Lin7c, Bud13, Npr1, Pxmp2, Zbtb38, Lgals2, Serpinb9b, Pwp1, Lrrc45, Fgd5, Socs6, Pign,
Yae1d1, Pag1, Pigt, Adipor1, Pdcd11, Mrpl51, Tax1bp3, 3110070M22Rik, Rps25, Tor4a, Sirt3, Vangl2, Zc2hc1c, 4833439L19Rik, Tmtc3, Herc1, Orc4, Tm2d3, Dkc1, Rbm6, Kti12, Ccn4, Kctd3, Rcor1, Ppid,
Borcs8, Git1, Pabpc4, Zfp367, Gps2, Abhd14b, Zeb1, Gper1, Ube2d3, Pheta2, Rnf141, Arhgap19, Patl1, Srgap3, Xlr3b, Zbtb43, Itga1, Cemip, Dcaf13, Sdf4, Tmem68, Ostf1, Smarca5, Stard5, Ptger4,
Mea1, Tmem14a, Odf2l, Nudt22, Eno4, Pih1d2, Antkmt, Sltm, B4galnt1, Zbtb40, Snx24, Axdnd1, Klhl7, Nfkbid, Brd9, Tdrd5, Cflar, Acadsb, Apmap, Ncaph, Mad2l1, Asxl1, Smarcc2, Decr2, Rnf215,
Snx10, Arfip2, Cnih2, Col1a1, Mmp14, Rbm48, Traj5, Drc3, Syngr1, Tmem175, Polr2d, E2f1, Adhfe1, Tmem164, Tbk1, Traf3, Abcb8, Litaf, Zc2hc1a, Kars1, Pten, Sfxn5, Zfyve26, Cnot2, Cdo1,
Trnt1, Sox11, Dpf2, Rfxank, Heg1, Tnfrsf9, Paics, Rexo2, Uros, Nob1, Pax3, Commd6, Cask, Adck1, Bbx, Sf3b4, Sectm1b, Slf2, Fbxl14, Psmb3, Coasy, Rab3c, Eps8, Angel1, Ttc4,
Cul2, Pir, Rps20, Rock1, Ydjc, Tmed4, Mier3, Bloc1s3, Rbbp7, Smim14, Epb41l5, Dcps, Ggt7, Rlim, Chka, Rasal1, Slc39a3, Tyw1, Ssna1, Zfp62, Hk1, Eif1b, Topbp1, Fbxw9, Rab13,
Sdf2l1, Shld1, Ccdc50, Rassf1, Sdad1, Acad9, Pld2, Vsig10, Hs2st1, Gdap2, Tgm2, Eml2, Ino80, Slc39a6, Wnt5b, Ankmy1, Tsen34, Urod, Ptprs, Trp53i11, Mospd3, Glrx3, Rnf123, Ptrhd1, Med25,
Rskr, Adcy7, Man1c1, Eef1a1, Mxra7, Ercc6l2, Axin1, Atg16l1, Lars2, Ngrn, Dmap1, Dlg1, Rnf44, Myef2, Lysmd3, Misp3, Atp13a3, Plk1, Sapcd2, Pacrgl, Pycr2, Ttc5, Siah2, Amacr, Phc2,
Wdr45, Slc36a1, Slc35f5, Rnf157, Timm29, Pacrg, Adgre5, Galnt9, Ywhag, Wdr41, Pus3, Mpi, Ublcp1, Rnf149, Abhd12, Mx1, Aldh18a1, Ralgps1, Lig4, Vps26c, Bcl9, Xylb, Cdc16, Mki67, Timmdc1,
Clock, Sdha, Pxylp1, Hbp1, Gpatch1, Top6bl, Lrfn4, Atp6v0e, Ccdc9, Gm20458, Uso1, Stard6, Arhgdia, Vps33b, Neil3, Rnmt, Kdm5c, Serpinb6a, Rcn3, Ptp4a2, Zfp109, Chfr, Gm26938, Eci2, Myom2,
Med6, Kremen1, Alg11, Hnrnpll, Rfesd, Fundc2, Frmd4a, Supt6, Ncam1, Fgfr3, Derl1, Zbtb25, Fam32a, Kif13a, Ubr2, Rnf38, Anapc1, Tmem35b, Ksr1, Aarsd1, Ints13, Gspt2, Pigm, Usp8, Cenpw,
Gapvd1, Col5a2, Zfp850, Mccc1, Exosc5, Nr6a1, Asgr1, Ccdc186, Pias4, Chmp1a, Sar1b, Slc35b3, Aars2, Ssr2, Evc2, Cbarp, Bacc1, Phospho2, Rybp, Ppp5c, Dlx4, Ncln, Cxxc4, Slc25a23, Neu1,
Pelp1, Zkscan4, Zfp799, Ap3s2, Hddc3, Smyd5, Ndufs5, Acot9, Snip1, Plekhj1, Rest, Odad3, Snx25, Mkks, Mvk, Rnf214, Cirsr, Ncbp2, Rnf168, Plagl2, Pcnx4, Tef, Ncoa2, Slc12a6, Dcun1d4,
Tmem179b, Cfap126, Paox, Ube2g2, C1ra, Mrpl45, Flrt3, Eloa, Ppip5k2, Pigq, Cops4, Cnbp, Birc2, Sh3bp5l, Hbegf, Mesd, Rita1, Gm43738, Shroom4, Zfp622, Itga8, Ccn2, Rpusd2, Carnmt1, Ube3b,
Trabd2b, Atl3, Zmat5, Ift88, Exosc10, Gars1, Ogfod2, Mettl25, Egf, Dlec1, Cdc5l, Hsdl2, Zfyve19, Rptor, Cacybp, Haus2, Rras, Armcx1, Ino80b, Gltp, Tnc, Bcl7c, Gm20390, Pum1, Taf13,
Rfx1, Cep104, Rpn2, Phf19, Gart, Rspo2, Dvl3, Coro1b, Hsf1, Tsen15, Coa6, Rnf32, Adprm, Cog2, Iqce, Abhd3, Zbtb6, Orc2, Lnpep, Cdk19, Dlat, Srpk2, Sema6a, Ercc8, Ikbke,
Klhl15, Capn5, Pop7, Timeless, Sppl2b, Mrpl47, Atp23, Map4k3, Ppt1, Mrps11, Gm17268, Sdhd, Arhgap22, Ecd, Hip1r, Zbtb3, Naa40, Gm2a, Eif4g2, Mrpl48, Zscan2, Smg5, Rnf25, Trmt112, Prkag2,
Golph3l, Mindy4, Clip3, Ankrd46, Wdr54, Zdhhc24, Prkcsh, Pcyt1a, Gpatch11, Nsmaf, Gtf3c5, Ppa2, Wdfy3, Maea, Plscr3, Dbf4, Sharpin, Eapp, Tinf2, Pfdn1, Casp9, Fbxo16, Washc2, Tbrg4, Acy1,
Fhip2a, Zfpm1, Zfp568, Snx11, Rspry1, Tnfaip8l2, Tubgcp3, Xkr6, Ivd, Slc12a9, G430095P16Rik, 2810021J22Rik, Marveld1, Rdh5, Hdac8, Zfp217, Cdk13, Adgrg1, Mphosph6, Ubp1, Chaf1a, Cyp20a1, Nfkbiz, Nsun7, Ak1,
Lias, Rb1cc1, Abcc10, Plod3, Syt12, Rnf5, Rabgef1, Zc3h6, Exoc3, Syde2, Pip4k2a, Nat8f1, Fbxo48, Cenph, Mpdz, Hsd17b7, Hykk, Dnph1, Dennd2d, Slc12a2, Gnl1, Ranbp6, Nmral1, Dip2c, Kif24,
Psmg2, Naa15, Cdpf1, Usp42, Kat8, Zdhhc18, Rexo1, Plekhm1, Coq7, Ppib, Acat1, Lta4h, Tmem263, Wdr35, Amotl2, E2f2, Rad54b, Dnajc1, Tsnax, Snx1, Lrig2, Tmem216, Zfp958, Msh2, Farsb,
Bms1, Serp1, Phf14, Dlgap5, Ldhb, Mrps6, Abhd17a, Hoxd3, Tmem184b, Mib1, Rrp12, Zfp715, Mrm1, Ankle2, Net1, Rab6a, Fam43a, Kcnk10, Ecsit, Gm26965, Pierce2, Uap1l1, Phtf2, Tlr4, Map3k10,
Noct, Pafah1b1, Ate1, Abcb10, Lrrc71, Ubr5, Malsu1, Tmem69, Abca5, Rnaseh2b, Tmem82, Cstad, Atp7b, Dnttip2, Banp, Palld, Dnajb14, Klk9, Isg15, Hdhd5, Krt80, Snw1, Thrap3, Drc10, Snrnp40,
Slc35d1, Dph1, Eif3a, Taf11, Hmgn1, Nbas, Tlk1, Lman1, Trmt10b, Rps23, Celf1, Atp6v1c1, Gm14443, Dmxl2, Sqor, Reep3, Ubox5, Gorab, Nsfl1c, Yipf2, Opn1sw, Dnai1, Imp3, Dedd, Ankrd16,
Rexo5, Ndufc1, Nfil3, Arrdc1, Snrpg, Tle4, Fmnl3, Mrpl21, Fbxw7, Stag2, Hmgxb3, Arl8a, Gcat, Rmnd1, Pipox, Mvb12b, Aloxe3, Ark2c, Pimreg, Gabpa, Cab39, Ppp4c, Uchl3, Tex261, Cdk8,
Chd1, Trpm7, Eif4a1, Wars1, Pola2, Mcm3ap, Ccdc38, Mpc2, Etv1, Camk2a, Pdzd11, Trappc13, Mrpl20, Polh, Usp11, Ercc4, Dnlz, Iars2, Smc5, Ankrd12, Washc5, Nudt8, Ssu72, Tnpo2, Gatd3a,
Ppat, Stradb, Klf2, Arid4b, Rpl13a, Ears2, Lrrc58, Chm, Zscan20, L1td1, Adar, Tha1, Ccdc107, Lamp2, Ttll11, Prpf8, Suz12, Mgat4b, Cct4, Hint3, Cyth1, Yipf4, Golga1, Ift140, Neurl2,
Mtfr2, Arhgap20, Wdfy1, Fsd1l, Zc3h13, Pdhx, Lpgat1, Kif11, Map2k4, Opn3, Ccdc97, Zfp386, Radx, Rev3l, Msantd2, Gm10643, Zfp977, Gpat2, Polr3g, Coa3, Pds5b, Xrra1, Ampd3, Ntan1, Hgfac,
Pick1, LTO1, Nasp, Selenon, Vti1b, Ska3, Pitpnc1, Kpna1, Idh3a, Cuedc1, Orc5, Mgme1, Ciao1, Cs, Pfas, Ep400, Hnrnpul2, Setd1a, Tmem138, Crim1, Zfp512b, Bivm, Kcna4, Slc25a44, Mamstr,
Fbxl5, Gm42878, Dusp7, Rrp8, Rpl19, Lrrk1, Serpini1, Fbxw4, Brme1, Chkb, Ddx51, Phf6, Arhgap18, Fam8a1, Abi2, Cul4b, Qtgal, Agl, Dglucy, Itpk1, Osgin1, Pik3r4, Pigf, Polr3k, Elob,
Lonrf1, H2bc3, Itga6, Rpgr, Irak1bp1, Ik, Apol7a, Pde4dip, Vti1a, Bnip3, H4c1, Zfp141, Zfp335, Mtor, Ska2, Naa50, Asb4, Timm9, Cd24a, Mylk, Maf, Tgs1, Slc1a3, Spata7, Yme1l1,
Tdh, Ccn5, Stk11, Snx21, Foxs1, Med28, Emx2, Sh3gl3, Rab3gap2, Arrdc4, Meis2, Enpp5, Sowahc, Cpsf3, Ttc16, Nop53, Mettl9, C1qtnf1, Copb2, Mrpl15, Ngly1, Sesn3, Tbc1d15, Ltb4r2, Drg1,
Zc3h11a, Gmfg, Zmpste24, Rps16, Zfp668, Ints6, Mettl15, Nprl2, Cyb561d2, Csde1, Trmt13, Nfrkb, Sema5b, Chchd5, Zfp729a, Prr23a3, Rack1, Sesn2, Xntrpc, Itpkb, Ptpa, Farsa, Nxpe3, Med29, Smad6,
Yipf5, Rgs12, Cep70, Herc2, Cinp, Arhgap10, Ranbp2, Mettl22, Rpl27a, Vcpip1, Vps33a, Tdrd7, Siral2, Smpd3, Fbxo3, Htra1, Rchy1, Bpgm, Zfp410, Mphosph8, Srd5a1, Asnsd1, Haus4, Tmem126b, Mto1,
Pet100, Zfp747, Lmf2, Sulf2, Tgfbrap1, Naa35, Calu, Lhx2, Enc1, Carmil3, Lpcat4, Prickle4, Mfn1, Mgst3, Kntc1, Lrsam1, Rprd1b, Brwd1, Sec23ip, Slc39a4, Gtf2h2, Dock7, Pithd1, Wdr82, Nr2f2,
Cox7c, Gm10941, Foxj3, Map1s, Paqr8, Pals2, Cacna2d1, Top3b, Ggnbp2, Sfswap, Rrp7a, Tlk2, Depdc1a, Shprh, Son, Efnb1, Usp20, Rpl4, Ripk3, Vhl, Tmem237, Mastl, Csnk1g3, Spire2, Cd68,
Dennd4a, Mtss1, Vps18, Mphosph9, Fdxr, Vkorc1l1, Snx19, Rsl1, Tcn2, Samd1, Ermp1, Rab1b, Coxfa4, Helq, Sbf2, Vps29, Uqcrc1, Zup1, Ciapin1, Zfp142, Zbed4, Usp21, Sclt1, Slc9a4, Nfatc3,
Mterf1a, Cdca7, Dtd2, Tfb2m, Ccdc126, Atp2c1, Tusc3, Ythdf1, Stkld1, Nelfcd, Ccdc43, Ubxn2b, Pcnp, Zbed3, Rps9, Eef1akmt1, Slc25a53, Whamm, Rnf31, Desi1, Tbccd1, Nol12, Cox5a, Mapre2, Gipc1,
Trappc6a, Hoxd4, Ncoa1, Dhx36, Traf3ip2, Tiam1, Bola1, U2af1, Bcl7b, Acad8, Psme1, Kansl1, Lars1, Zbtb7c, Ap1ar, Ninj2, Micall2, Rnaseh2a, Narf, Npc2, Spr, Rnf121, Cct6b, Nom1, Dst,
Mrs2, Vps50, Slc35a3, Frs3, Zfp292, Tsc22d2, Septin2, Abca4, Srp19, Zfp41, Wasf1, Grk2, Plaat3, Zfp407, H2ac8, S100a6, Agpat1, Zfp664, Gbp6, Zfp329, Acaa1a, Ilf3, Fam135a, Slc31a1, Zmynd19,
Gins4, Kpna6, Srrm3, Erh, Adprs, Rab32, Agbl5, Cep290, Pdgfa, Mapkapk2, Dync1h1, Dennd4b, Ppan, Fabp12, Rgs4, Ewsr1, Mrpl44, Dpp8, Atad2b, 2700049A03Rik, Ebag9, Fam13c, Pmf1, Nuak1, Actrt3,
Pogk, Avl9, Apba3, Upf1, Ywhaq, Ankrd17, Ube2c, Plk2, Clec16a, Ggct, Mms19, Lrrc14, Tbcd, Mt1, Abcf3, Lamc1, Abhd6, H3c1, Spg7, Nim1k, Samd8, Vwa8, Dolpp1, Cyp39a1, Rnf166,
Eaf1, Mrps23, Incenp, Klhl36, Cmip, Gpam, Ccno, Scrib, Rpl18, Stt3b, Dars2, Tapt1, Tipin, Gdpgp1, Ints2, Gm14326, Mief2, Adgra1, Trmt2b, Enpp4, Ubr7, Btg2, Slc25a15, Pif1, Acox1,
Gfi1b, Polg, Aco2, Stx2, Ankrd27, Ttc19, Serp2, Rabl2, Mdh2, Ep300, Crat, Kdm4d, Srrd, Elmo2, Zdhhc4, Ngdn, Wdr18, Pus10, Rbm12b1, Fn3krp, Eefsec, Trmt2a, Sec23a, Snrpd3, Svil,
Nsun6, Fcgrt, Mtdh, Gpx8, Nsun2, Lypla2, Elac2, Msh3, Eif3b, Kyat3, Brk1, Pitpnm3, Tmed3, Neurl4, Abhd11, Otud4, Tmx2, Wdr62, B4galt2, Ebf2, Arl16, Satb2, Dad1, Six1, Dmac1,
Ddx27, Fau, Dguok, Wdr74, Pi4ka, Ndufb9, Slf1, Lrrc46, Cand1, Mlxip, Depdc5, Rpl23a, Emc3, Phf5a, Tpt1, Plekhh1, Dnmt1, Lcn2, Mrpl13, Man2b1, Paxbp1, Kansl1l, Akr1b1, Cdc25c, Ndufb10,
Trip12, Tsnaxip1, Tas1r1, Daglb, Cacng2, Rab31, Mrpl54, Cnot8, Sergef, H2bc9, Kiaa0100, Mafg, Vps39, Srrm1, Ndufaf6, Frat2, Zfp82, Lca5, Klhl12, Maged1, Mnat1, Pold3, Efl1, Slc40a1, Zdhhc6,
Sp1, Gm49342, Zbtb8os, Adarb1, Abt1, Synpo, Kif7, Eif2b3, Mblac2, Mvd, Serac1, Ubac2, Psma1, Spring1, Kantr, Hyal2, Gucd1, Tram2, Cc2d2a, Cep350, Fam174c, Nifk, B3galt4, Parp4, Rars1,
Mmp17, Itga2, Rsf1, Fxr2, Zfyve21, Clec2d, Stau1, Ccar2, N4bp2, Zhx1, Trim21, Tshr, Timp1, Nsa2, 1810010H24Rik, Sars2, Rpsa, Crocc, Cpsf1, Faf1, Trim23, Ahi1, Engase, Adat1, Pole4,
Pdzd7, Micu2, Slc25a35, Rpl37, Rhod, Atad3a, Ptpra, Jag1, Hp, Inpp4a, Dcaf12, Psmd5, H2ac11, Ap3s1, Saxo6, Rad51ap1, Phlpp1, Mknk2, Pik3c2a, Gstm1, Shc4, Hdac7, Fzd2, Vps13d, Slc25a3,
Rps28, Inpp5b, Plk4, Npr3, Pjvk, Ift25, Brwd3, Mxi1, Xpa, Osbp, Mex3c, Dnah10, Akap9, Otud6b, Recql, Elk4, Kif14, Rcc2, Nrdc, Fkbp1a, Gla, Bcl7a, Nfib, Arl5a, Gja1,
Mettl26, Vma21, Bdp1, Srpra, Yars2, Mkln1, Idh1, Ash2l, Gmfb, Tmem39a, Rab28, Ndufb8, Noc4l, Liph, Nudcd2, Akap7, Arfrp1, Fam180a, Ddx24, Ints3, Kif3a, Klhdc1, Mvp, Slx4ip, Fnbp1l,
Uba1, Kdm1b, Anxa5, Aasdh, Ppp1r8, Mbd3, Ier2, Zfp661, Lrguk, Hmgcr, Msh4, Dcp1a, Usp38, Lpcat1, Gsto2, Plekhm2, Zfp369, Bora, Eif2b2, Anp32e, Rab5c, Pgs1, Nuf2, Ttc34, Ttc39d,
Sar1a, Nat10, Vps41, Patz1, Prelid2, Ss18l2, Zfp637, Cdc25a, Vps11, Rbbp4, Tdrp, Zmym5, Abcd3, Fbxl6, Xrcc2, Efcab9, Dido1, Clasp1, Tsen2, Flvcr2, Hoxa4, Cnot12, Npat, BC025920, Fam50a,
Snapin, Cwc15, Ca4, Fbxl9, Acat2, L3mbtl2, Pcnx3, Tfrc, Cdca4, Syn3, Banf1, Ube2o, Cand2, Slc3a2, Ccnj, Dtwd2, Nrf1, Fkbp2, Haus1, Mmadhc, Psph, Rplp0, Pnkp, Tpra1, Btg1,
Stap2, Mtnd1, Oard1, Psmd6, Tmem270, Bhlhe41, Zfp524, Tbc1d10c, Lats1, Tars2, Pin4, Medag, Mcm3, Rpp25l, Dop1a, Nrbp1, Tulp3, Chordc1, Psma6, Zkscan8, Ccdc117, Ccdc146, Atf2, Mapkapk5, Mrps12,
Taf5l, Rab11fip3, Diablo, Aamp, Kif17, Cbfa2t2, Ogg1, Galns, Snx17, Mllt6, Nab1, Ubxn2a, Dnaaf19, Mreg, Phlpp2, Atp5mk, Slc68a2, Eif4a3, Hgh1, Rsu1, Abitram, Pebp1, Gpn3, Gmds, Trim34a,
Gnaq, Lsm11, Zfr, Gtpbp4, Atg13, Plrg1, Eed, Chd1l, Pomgnt2, Nlgn2, Zdhhc7, Afg2a, Dennd11, Pdcl, Hnrnpa2b1, Jam2, 1700020L13Rik, Zfp558, Ctdnep1, Ehd3, Dag1, Dctd, Il15ra, Kpna4, Pptc7,
Chpf2, Racgap1, Rad54l2, Nrep, Mars2, Iffo1, Rpusd3, Ythdf3, Dedd2, Pard3, Tmem9, Tbc1d10a, Atad1, Tmem161b, Gramd1a, Ugt1a6b, Hnrnpdl, Bag1, Fam193a, Zbtb17, Lmbr1l, Smchd1, Bet1l, Pde10a, Mogs,
Ift22, Samd14, Rpl39, Elmo1, Eme2, Xrn2, Med19, Vma22, Ccl7, Cers5, Tnfsf13, Adgrl3, Lrif1, Larp7, Ddx19b, Cdc42bpb, Rbm33, Knop1, Sgf29, Sepsecs, Rtn4rl1, Ctsa, Otulin, 8030474K03Rik, Ssx2ip,
Gm5617, Fyttd1, Cep57l1, Rrs1, Brf2, Ttll12, Dffb, Apobec1, Tmem63b, Sft2d2, Cep19, Trmt1, Smc2, Gle1, Spaca6, Per3, Palb2, Ifit1, Lysmd1, Mul1, Lztr1, Slbp, Mpv17l2, Csnk2b, Pxmp4,
Rtn3, Tspan33, Snrpa, Phyh, Osgin2, Tcp1, Pdik1l, Taf7, Stam, Slc50a1, Ciart, Utp20, Gm5464, Npepps, Pdcd2, Stau2, Uba52, Slc33a2, Alas1, Med13, Tnfaip1, Fam91a1, Fkbp7, Sp3, Tsc22d1,
Tbl2, Bin3, Ylpm1, Capn7, Dnajc4, Parl, Txlng, Zfp971, Caps2, Lig1, Morn2, Fgd4, Trdmt1, Ppargc1b, Crebrf, Taf15, Nabp2, Faim, Snrpd1, Rreb1, Tasor2, Prkra, Brpf1, Casp2, Rufy2,
Lmnb1, Ppp1r2, Myo6, Coa8, Ube2d2b, Lifr, Asf1b, Ptcd2, 1700010I14Rik, Nop56, Oat, Gid4, Zfp696, Tatdn2, Chmp6, Ext1, Focad, Tmem45a, Klf9, Tgfbr3, Ttc3, Slc5a6, Mix23, Trib2, Socs4,
Ykt6, Phf12, Klhdc8b, Tmem209, Ascc2, Parvb, Atp5f1d, Knstrn, Fcho2, Bahd1, Rps6ka4, Ap5s1, Ap4s1, Rnf187, Slc15a4, Ccnt1, Ric8b, Hgs, Ovca2, Wdr31, Atxn7l3, Endog, Clint1, Atn1, Stx5a,
Tbc1d19, Mast1, Fbxo30, Exosc2, Vcan, Ebf1, Cdc42bpa, Ryk, Trim2, Mrpl38, Sbk1, Uck1, Slc20a2, Cwf19l2, Rprm, Pigyl, Psmb1, Picalm, Capza1, Pfkfb1, Farp1, Sap25, Paxip1, Noazfp, Yrdc,
Mtnap1, Cdc42ep2, Slc37a3, P4ha2, Pcid2, Smpd4, Anxa1, Tmed9, 2310033P09Rik, Pex12, Apex1, Pcdh1, Hoxa5, Lyz2, Myl12b, Ndufs2, 4930522L14Rik, Nupr1, Csmd3, Rab37, Prxl2b, Sfpq, Cenps, Sgk1, Gstm5,
Arfip1, Cntd1, Copb1, Mus81, Usp22, Pcna, P4hb, Zfp788, Hlcs, Prpf19, Rpgrip1l, Creld2, Trim3, Clcn7, Fkbp14, Zcchc10, Atg9a, A730071L15Rik, Utp11, Ddrgk1, Asb15, Actb, Lrrc4c, Zkscan14, Mrpl49,
Shf, Atp6v1g2, Gins1, Pdp1, Tsc22d4, Prrg2, Echdc2, Atg5, Med22, Trip4, Tmem143, Dip2a, Abcg1, Fdxacb1, Polr3c, Nop58, Afap1l2, Stx16, AY074887, Hnrnpul1, Rorc, Efcab11, Gcc1, Caskin2, Gabarapl2,
Schip1, Cep170, Ppm1h, Ciz1, Dnaja3, Zfand1, Plekha6, Prelid1, Sdf2, Rbm10, Psmg1, Gng12, Fam117a, Utp18, Rala, Hoxa3, Strip1, Tmem234, Smim17, Pabir1, Snapc1, Adipor2, Nup85, H2ac21, Nsmf,
Tgfb1i1, Eogt, Kif13b, Mrpl41, Coro7, Fam162a, Jade1, Mcm8, Cbx6, Mmab, Dus3l, Tnfrsf10b, Cyp2j9, Sde2, Gba1, Kmt5a, Id4, Man2a2, Rbm3, Agtpbp1, Bst1, Hspbp1, Ubtd2, Oip5, Clca3a1,
Dusp18, Asph, Taf6l, Zfp719, Rpl21, Nit1, Nars1, Nme6, Acaca, Zfp60

Transcription factor: Kdm5a (lysine demethylase 5A)
